Organism: Danio rerio
Source: Alliance of Genome Resources disease annotations
Evidence codes: IEA electronic annotation

Associated genes (1):
- znf423 (zinc finger protein 423): implicated via orthology, IEA based on ZNF423 (Hsa)

Disease: nephronophthisis 14
A nephronophthisis that has material basis in homozygous mutation in the ZNF423 gene on chromosome 16q12.1.
Identifier: DOID:0111122
Synonyms: NPHP14
Parent terms: is a Joubert syndrome; is a nephronophthisis
